Organism: Homo sapiens
Source: miEAA, miRPathDB GO Biological process mature

microRNAs (2):
hsa-miR-34a-5p, hsa-miR-92a-3p

microRNA set: response to cycloheximide
